Hypercholesterolemia
Homo sapiens, Harmonizome dataset CTD Gene-Disease Associations

An increased concentration of cholesterol in the blood. (Human Phenotype Ontology, HP_0003124)

Link: http://ctdbase.org/detail.go?type=disease&acc=MESH:D006937
Set type: disease
Association: gene-disease associations by manual literature curation
Measurement: association by literature curation

Genes (1764):
PCSK9, NOX1, EDN1, CTF1, LDLR, APOE, APOB, VCAM1, LPL, LPA, ICAM1, LEP, NR4A3, ABCA1, MYLK, CYP7A1, NCF1, PON1, HMGCR, CES1, COL3A1, SELE, CAT, TNF, TGFB1,
NOS3, CASP3, NOS2, BAX, CCL2, BCL2, VEGFA, PTGS2, ABCB1, PPARG, RELA, CDKN1A, ABCB11, IL1B, APOA1, IL6, PPARA, CYP3A4, HMOX1, IFNG, IGF1, FASLG, MMP2, ABCC2, SOD2,
AKT1, CASP9, CYBA, SREBF1, ADIPOQ, FASN, MAPK3, MAPK1, MMP9, TP53, JUN, SOD1, CASP8, BIRC5, APP, SERPINE1, CD36, INS, EIF4EBP1, MYC, CYP1A1, GSR, FN1, AGT, CXCL8,
NFKBIA, NFKB1, ACTA2, G6PD, BCL2L1, GSK3B, ALB, PCK1, NR1H3, TIMP1, DDIT3, CPT1A, SCARB1, ACACA, NPPB, NFE2L2, UCP2, IL4, FOS, PDK4, ABCC3, VIM, NR1I2, NR1I3, CYP2E1,
NOX4, EGFR, CYBB, RAC1, FAS, CDKN1B, COL4A1, SCD, HSPA5, COL1A1, ACOX1, TLR4, RB1, MTOR, XBP1, ATP2A2, HIF1A, IGFBP1, TNFSF10, IL2, GPX1, IL10, CCN2, NQO1, MPO,
PRKAA1, PARP1, NPPA, FDFT1, CYCS, F2, CEBPB, PCNA, APOC3, LCAT, ABCG2, CRP, CCND1, RHOA, CD14, RPS6KB1, CCL3, BAD, CTNNB1, SOD3, TFRC, SLC2A4, PPARGC1A, RXRA, NR3C1,
F3, CYP2C9, MAPK8, HSPB1, TIMP3, CAV1, FOXO1, TF, MMP1, BID, IGF1R, TIMP2, EGF, CCNA2, SQSTM1, FADS1, ACADM, BIRC2, SPP1, ANGPTL4, IRS1, CASP7, ABCG1, IL12B, EGR1,
STAT3, IL1A, GSTP1, CYP2C8, ACACB, SREBF2, CYP1A2, UGT1A1, NCF2, HSPD1, KDR, PPARD, OLR1, CCNB1, VCAN, CALR, ATF4, MKI67, ID2, NPHS1, CASP6, CAV3, HNF4A, CKB, MAPK9,
FABP4, THBS1, CTSD, GCLC, GPAM, FBXO32, CDK2, SERPINA3, ANGPT1, FKBP5, ODC1, BDNF, BAK1, IRS2, UCP3, HSP90B1, SIRT1, CDK4, SPARC, TNFRSF1A, PRKCA, POR, SRC, EDNRA, CCND2,
E2F1, ADIPOR2, RPS6, MYH7, FGF21, AGTR1, BNIP3, C3, CD44, GAPDH, DDIT4, SLC27A2, CD40LG, EHHADH, APAF1, SMAD3, STAT1, COL1A2, XDH, HSP90AA1, ATF3, GADD45A, CASP1, TXN, CPT2,
DNMT1, CCND3, MGST1, PECAM1, STAR, DUSP1, MDM2, UCP1, CREB1, CYP3A5, ABCC1, INSIG1, FLT1, CASP4, CDK1, CYP2B6, ABCB4, SOCS3, FOXO3, SQLE, SLC2A2, IKBKB, GADD45G, IGFBP5, KLF10,
CCNE1, G6PC1, ECH1, CDC42, IL12A, TRIB3, SLC2A1, LCN2, PIK3R1, JAK1, FABP3, PRL, ENO3, TGFBR2, GPD1, PLAT, TOP2A, IL5, CD40, ECI1, SLC22A5, SDC2, MYH6, GJA1, NR1H2,
SLCO1B1, FOSL1, CLU, MRAP, MAPK14, FGF2, PTK2, BBC3, SRGN, CKM, CYP1B1, FGB, HDAC1, CXCL12, HMGB2, GCG, ELOVL6, MCL1, JAK2, PRKCD, LBP, CYP4A11, CD86, FABP1, AGER,
XIAP, GFAP, LY6D, BCL2L11, AHR, KEAP1, GH1, ASNS, BMP7, ABCC4, ALDH1A1, CFLAR, GSTA4, REN, PEX11A, CSRP3, NOS1, KRT8, FDPS, CEBPA, CCL5, A2M, NRAP, IGFBP3, INSR,
CBR1, EDNRB, PRLR, TAGLN, ALAS1, SLC16A1, PLA2G2A, NFKBIB, KLF5, HMGCS2, MME, OAT, CD68, CPT1B, AR, TTR, HAVCR1, NGF, ENO1, LDHB, LOX, CLDN1, ACADVL, HMGCS1, MGMT,
GSTM3, PKLR, SERPINH1, HADH, ETFDH, ERN1, GPT, UGT1A6, SLC25A20, IL18, PTEN, HSPA9, HSD17B4, MAP2K3, STX3, LDHA, HSDL2, MMP3, GPD2, ECHS1, RAD51, S100A8, COX4I1, HRAS, TNC,
AIFM1, SLCO2B1, DGAT1, DBP, AGTR2, CD2AP, ACLY, GCK, DECR1, FADS2, ETS2, ANXA5, CHUK, SMAD2, WNT4, ETFB, KLF4, BHLHE40, GSN, FTH1, SDC1, SELENOP, ACSL1, NES, NRF1,
TXNIP, RAF1, KLF2, RBP4, CCNB2, COL12A1, BSG, LGALS1, MCM2, DHCR7, BDH1, BIRC3, EIF2AK3, ACHE, PPP1R15A, MAP1LC3B, GPX4, SLC1A3, EPOR, ESR1, CROT, IVNS1ABP, ANGPT2, AQP3, MPZ,
HERPUD1, BACH1, MMP13, MMP7, SPHK1, GSTA2, TPM1, CXCR4, CDKN2A, AKT2, GCLM, IGFBP4, CYP8B1, ATF6, TXNRD1, PRDX2, FAM107A, SKP2, EP300, KLF6, PRKAA2, CCL7, NR0B2, CHEK1, H2AX,
S100A9, SULT1A1, GDF15, SFRP2, GSTT2, GATA3, SELP, FABP2, MYH11, P4HB, GRN, SLC30A1, PDGFRB, CASP2, PLTP, ABCD3, CEBPD, CAMK2A, VDAC1, ACE, SLC12A3, OGDH, ACADL, SFTPB, CX3CL1,
MT-CO1, ARG1, BMAL1, CYP51A1, PLA2G4A, TNFAIP3, TNFSF11, SQOR, ATP1B1, APOA2, LIPE, PKM, TNFRSF10B, BCL3, ITGB1, ALAS2, ALDH2, MGLL, CP, ALDH3A2, AK4, SMAD4, RARA, CYP7B1, ANXA2,
ABCG5, ANXA3, LRP1, RPL6, COL6A3, PLAU, GSTM1, KNG1, CYP27A1, HSF1, GHR, ATP1A1, IGFBP2, TGM2, TLR2, TH, CD80, HSPA1A, REL, ID1, ETFA, SFXN1, MT1A, LIF, BECN1,
CISH, CDO1, ALDH1A2, ACAT1, LPIN1, IL2RA, TSC22D3, ADRB2, PLIN2, RRM2, LHB, CXCL10, IGF2, PLIN4, HSPA4, CCL4, POU5F1, AKAP12, NPC1, DNAJB9, AFP, TFB1M, DEPTOR, CYP17A1, NRP1,
PRDX6, MSMO1, PDX1, PLA1A, MT-CO2, NPY, RBL2, GPX3, PTGS1, TGFB2, RFC5, CDK5, SLC22A1, PRDX3, GSTA3, GSTT1, ME1, VDR, DBI, FSTL1, RBPMS, ALPL, PHLDA1, CDKN1C, NDRG1,
CD74, MAP2K1, INHBA, CYB5A, FMO1, NPC1L1, NBN, ASPA, ITGB2, F2R, MMP14, CTSS, NFKB2, UBC, NUPR1, DGAT2, EPHX1, TP53INP1, BGN, NPHS2, LIPC, TFF1, CTSL, PDK2, PHYH,
ENPP1, LY6E, MAP2, ALAD, BMP2, NR1H4, CTSB, PCK2, BTG2, SP1, AQP2, ACTB, CAPN2, CTSH, PPL, PTHLH, ACAA2, NDUFS3, CREBBP, ABL1, HSPA2, CES2, BHMT, MT1G, ACSL5,
CD81, HBEGF, NR1D1, CKAP2, IRAK1, TMEM97, SESN2, HSD11B1, PDGFB, H2BC5, HEXA, TRIM63, ACMSD, HADHB, MYH10, RUNX2, MMP12, CSF1, PC, FOXA2, SLC25A13, GLUL, PDK1, MAP2K6, LTF,
ELN, NDC80, FMO5, ALDH3A1, DCN, HSD11B2, PLD1, ATP5F1B, ADAM17, C1QA, EPHX2, ESR2, ACO2, SLC22A2, COX6A1, FLOT1, APEX1, ADRB1, SCD5, DUSP10, CDH1, CXCL1, TYMS, GSTA1, NR4A1,
TNFRSF10A, GUCA2A, SERPINE2, MEP1B, TFPI, KLF9, PRDX1, MAP2K2, MT2A, PPP1R12A, CRAT, CYP24A1, SORD, MIR146A, MRPL16, ARHGAP45, TIMM10, ENPP2, IKBKG, MMP10, KLHL24, GHRL, ALDOB, ITGAM, NCOA1,
ANXA1, UBE2B, SHC1, G0S2, TRPM6, MRPL4, SLC6A18, ATF2, TNFRSF1B, ALDOA, IL15, MMUT, NFATC3, ALDH9A1, MGP, CHEK2, IL1RN, ITGAV, CITED2, ITPR1, HSPA1B, CYP2D6, UGT2B17, PMEPA1, SLC40A1,
HSPA8, ETS1, MCM7, PROM1, CCL11, HSPE1, COL6A2, HSPB6, TNNC1, WT1, CRYAB, SGK1, SNCA, CFTR, DNAJB1, RHOB, HSD17B12, OGA, CMBL, ACOT1, SLC2A3, CFD, FBN1, RETN, MAD2L1,
FGF7, RXRB, PON2, C21orf91, LTA, PLAUR, AQP1, EIF1, ERRFI1, CASP12, PDIA3, KRAS, HGF, MPZL2, GPC1, KAT2B, DBN1, SUCLG1, VWF, RRM1, MAPT, EPCAM, HSPB8, MYL9, EIF2A,
CHI3L1, CACNA1C, ERAP1, ALG2, ATM, STIP1, RELB, FBP1, ANXA4, PDIA4, AVP, ENDOG, GPAT3, PRODH, RETSAT, SLC25A10, EGR2, IRF1, BCL6, PMAIP1, S100A10, SMAD7, TFAM, PFKFB3, NME1,
COX5A, TRAF6, PRNP, PDGFA, MIF, SELENBP1, ADAMTS1, SOX9, NPC2, CRYZ, TUBA1A, HSD17B2, IFNAR2, AKR1B10, USP18, AHSG, SLC25A25, PNRC1, ABCC5, ALDOC, CCL20, SLC20A1, FOSL2, CALD1, ITIH3,
ASPH, ZBTB16, DKK1, AKR1A1, FGF1, HSPH1, AK2, ANKRD1, MAPK4, CCAR1, MAP1B, LAMB3, APOC1, GRB10, IL13, CXCL2, CA2, STMN1, EEF1A1, NCOA2, HP, GSTO1, IDH1, ORM2, NPR3,
TNS1, LPCAT3, CHCHD10, PMP22, ADCK2, EPO, GPX2, PDCD4, BAG3, AHCY, LMCD1, SRM, CDKN2C, ARHGAP5, ADM, ID3, SLC7A5, MAP3K5, BRCA2, DPP4, CALB1, MT1E, SNAI2, POLA1, TGFA,
MIR146B, MCAM, SULF2, DFFA, NFATC4, BCAT2, DPP3, PIK3CA, PIM1, GADD45B, CCNG1, FADD, CDKN2B, MTTP, PPARGC1B, BDKRB1, SLC7A11, TOR3A, COX8A, SERPINB2, VLDLR, KIF20A, OSBPL1A, GEM, POSTN,
SLC39A8, CYP26A1, UNG, GPR176, AFMID, GSTZ1, MAP2K4, SLC25A4, THRSP, TGFB3, CCN1, GSTM2, DIABLO, HIPK2, KRT17, SLC22A4, UGT1A9, ACTC1, COL11A1, GMNN, SLC1A4, TSHB, FSHB, CREM, CCR2,
MYL1, SLPI, GSTK1, PNPLA2, CADPS2, ORM1, HBB, APOA4, CEBPG, ACOT2, LIFR, CSF2, HOPX, ELMOD3, NDUFA7, MERTK, PSMA6, MAOA, PF4, PHLDA2, ABCG8, JUNB, LSS, MDH1, CYB5R3,
KCNA5, UBE2C, NAMPT, AREG, SYT7, IFIT3, SYNM, PLSCR2, FKBP2, LMNA, HPGD, CSE1L, SAA2, TFAP2C, RIDA, CYP2C19, VNN1, AURKA, WNT5A, EIF2S1, DIO2, NOTCH1, EEF2, GOT1, CDH2,
VCL, NDRG2, SLC1A5, RNASEH2A, P2RX4, NANOG, DKK3, CSF2RB, DMAC2L, ATP5F1D, EI24, CRELD2, HACL1, TOMM20, MANF, DAXX, PCOLCE, CYC1, LILRB3, MFAP5, CYP4B1, PTX3, MBP, PTTG1, ITGAL,
PLOD3, BBOX1, FBXO30, RORC, MMD, TRPV6, GCH1, HMGB1, ITGA5, PLA2G7, CCNA1, MGST3, ZWINT, RACGAP1, CAPN1, LEPR, DIPK1C, TK1, KLF1, SEH1L, ANGPTL6, SHISA5, PRIM2, NREP, HSD17B11,
PSPC1, RIOK3, PLAAT3, CCPG1, E2F8, KLK3, GNAS, PGD, PIR, ZFAND2A, DHRS3, SERPINA6, GYS2, SP3, LGALS8, FSCN1, DICER1, TMT1A, HIVEP1, DDX17, BMP4, CHAT, MYCN, GATM, MVD,
ACP5, FKBP4, GBP2, KCNH2, NANOS1, AKAP8, TMEM47, YPEL3, SULT2A1, ITGA3, ACSS2, H6PD, FANCI, AGRN, HBA1, SOX11, CLDN7, ST3GAL5, RGS4, RGN, SESN1, MSH6, MIR205, PRKDC, NEFM,
LITAF, SOX4, IFIT1, PDHB, CH25H, ACAA1, CYP19A1, SLC15A1, SLC25A5, PRKAR2B, UQCRC1, SPSB1, THBS2, MASP1, NFIC, MLYCD, MT1M, TJP1, SNRNP25, RARB, CDCA7, PFKM, H2BC21, PSMC3, HAO2,
DES, ABCC6, WEE1, ASS1, JUND, NTS, SMPD2, SOX13, ABHD11, FBN2, COL4A2, ERO1A, SERINC3, AGR2, CAD, LGALS3, CDK6, ARC, MCF2, COL2A1, VPS11, LAMB1, C4B, CHAF1A, PCDH7,
APLN, NIBAN1, CS, XRCC1, IFNB1, FYN, AMHR2, C1S, PDIA6, ADRB3, EIF4E, MT1F, EIF4G1, MSN, TP73, PLN, CTNNA1, RAMP2, NME2, PGRMC1, MAFF, UGT1A7, TMPO, TPM3, GSTM5,
ERBB3, CBS, RGS2, GRIN1, SLCO2A1, LOXL1, DIO3, WSB1, VTN, GBE1, PTPRD, FKBP10, AGPAT4, NDUFB6, QPRT, PPP1R15B, PI4K2B, CDC25A, SERPINC1, GAS6, MAOB, RSPRY1, ZBTB34, PRKCB, BCL2A1,
PRKACA, LOXL2, GFRA1, PIGA, PDLIM7, ATP6V1A, ACO1, SOCS2, ATOSA, XCL1, PEX19, EPC1, NAIP, SPATA20, RAD17, SLC4A4, ACOX2, ANXA6, RRM2B, SLC27A1, TDO2, SAA3P, FOXA1, NFIL3, ALPI,
CD24, CIDEC, JUP, DNAJB6, HSD17B10, RBP1, RPS6KA1, GJB1, NUSAP1, NSDHL, KIF15, GHRH, ADIPOR1, NIT1, UAP1, ECI2, GPC4, ATL2, MYCBP, MARCKS, MCM4, S100B, GLO1, CCN5, XRCC3,
IGFBP7, TNFAIP2, PSAT1, CD38, MT3, TERT, DUSP6, CETP, PALMD, NELL2, ATP5MG, MSH3, TRAF2, NTRK1, SLC5A5, PLK4, USP2, ITGB3, MCM5, PTGES, LAMP2, TOB1, DLD, COQ8A, GRB2,
C5, GJA5, ABHD1, CLN8, NMU, GABPA, FABP5, CNN2, IER3, DAO, PCCB, AQP11, CYP4A22, FAT1, PROCR, TRADD, TUBB, DEPP1, LUM, FBLN1, IER2, IL7, TPI1, ADRA1B, SRXN1,
DHCR24, DDC, ROCK1, ITGB5, SYNPO, TCF7, TRAF1, TNFRSF19, PDK3, ATP5F1C, BCL6B, MMP16, IDH3B, SCG2, SUCLA2, EIF2B4, PTPRR, VASN, CDKN3, PLK1, CRABP2, BAG1, PSRC1, CYP27B1, CES3,
PTPRF, SERPING1, CDC25B, CRYAA, SSX2IP, POLR3K, MYBBP1A, PCYT1A, ACAD10, SMTN, EIF4EBP2, MAP3K4, BMP5, COL15A1, DRAM1, UQCRFS1, PCBP3, ENC1, PLK2, RSAD2, TSC2, GNAI2, S100A4, S100A6, CKS1B,
MAPKAPK2, TNFSF9, BACE1, TALDO1, TUBB2A, ABTB2, TAX1BP1, GNAT1, AIFM2, COX7A1, CYP11A1, SH3BP5, DNAJC10, SEC62, PTPN11, BTG1, HES1, GAMT, HSD17B7, HTATIP2, STAT6, PAPSS2, IL23A, FGFR4, TFPI2,
SLC6A6, TEK, IL3, SLC1A2, SLC25A19, CMKLR2, TSPAN31, BEX3, ZFAND5, TFR2, FUCA1, SLC9A3, ACE2, FAM13A, PAH, PPP2CA, AXL, TPX2, NOL3, RELN, TNNI3, S1PR1, ENTPD1, RFC2, PPP1R2,
CCN4, HIBCH, GNAI3, PCCA, FTL, HSPA1L, AMPD3, GLUD1, LTB, MSTN, BLTP3B, AKR1B1, SNAPC5, TCF15, GLB1L, LYPD6, DGKH, FGA, MYOD1, BMI1, SLC25A30, MRPL12, ASGR1, GTPBP2, RPL32,
SARS1, ERBB2, ATP6AP2, DDAH1, BCAT1, SOCS1, RASD1, SCP2, CSF1R, GRIN2A, PGAM1, HMGA1, GSS, PFKP, ATF5, EAF2, ACAN, CTNNAL1, INA, OGN, RAB4A, PLAC8, LRP5, ABHD5, KRT23,
RHOBTB1, ZFP36, SLC26A5, VASP, CEACAM1, SKA2, UST, CLEC3B, RNF113A, MLXIPL, PYGL, SLC12A1, IDI1, HNRNPAB, ITGB4, FHL2, SDHB, ANPEP, IDH2, XAF1, ARHGEF3, COX6B1, GABARAPL1, CYP39A1, RAB30,
TTK, HSD3B1, HSPA4L, EGR3, BLVRB, DUT, HADHA, LAMC2, ACSL4, TMPRSS9, REEP6, CCNE2, MAP1LC3A, DLK1, N4BP2L1, WDHD1, PPP1R3B, MYL2, H1-10, PHIP, FLNB, SIRT4, RTCA, ITGBL1, MAN2B2,
GPAA1, ACP6, GPR39, NEK2, SRSF4, FOSB, SLC22A8, SYP, RGS16, CANX, SLC9A1, TGIF1, SSR1, SSR3, TSLP, MEST, CD151, CRY1, KCND2, SLC22A6, AKR1C3, PPP3CA, MTHFD2, CLDN4, ACSL3,
URI1, SH3KBP1, CD52, PLAA, CUEDC2, FGL1, CLGN, L1CAM, GGTA1P, ELOVL3, GLB1, AGFG2, LIMA1, PPM1B, TAC1, SLC29A1, ATP5F1A, ALOX5AP, FOLR1, SLC3A2, DMD, CGB3, PRC1, ISG15, KIF23,
AOX1, TMEM37, MAP4, GULP1, SNX10, TCF3, BCR, BAAT, HES6, UGP2, GFRA2, NPR1, CDH5, GNMT, COL18A1, SNAI1, EIF5, F5, SELL, GRHL3, RAB43, IL15RA, PRSS16, PRND, GBP1,
ADAM9, LRRFIP1, FXYD5, HPCAL1, NFE2L1, KLF15, SEMA3C, GLRX, PTPN1, KIF11, NEDD9, CBR3, CHAC1, CFL1, NDUFV2, FANCG, ATAD2, FBP2, SKAP2, ATP5PO, APOA5, COTL1, CACYBP, FBLN2, TRAP1,
RBBP8, RANBP1, CCS, MYF5, MYH1, CHST11, MIR155, RNF19A, G6PC3, NDUFB7, ACOT12, ELK1, TUBB3, ARL8B, RIPK2, GSDME, PINK1, IFI44, RHOU, SLC10A2, BMP1, EIF4G2, PSMC6, POLA2, CD4,
SYK, CFB, LMNB1, DSP, DSC2, RAP1A, NET1, DDIT4L, E2F3, PPIB, MXI1, ABHD4, DHRS2, LRG1, ST3GAL1, TRPC5, TRAFD1, RENBP, MFSD1, NGLY1, RAPGEF5, MOK, MRPS28, MFNG, COX11,
OAS3, MIS18BP1, SULT1E1, UHRF1, MAP3K1, CENPF, RAD50, MADCAM1, MIR663A, PRKCE, FCER1G, CDC25C, TTPA, PCSK6, GCHFR, MKNK2, AQP7, MAP3K7, CRIP1, SCARB2, SOX18, ERBB4, CDK7, CASP10, HTRA2,
PTGER4, HK2, STC2, HSPA6, MT1X, VEGFC, TNFRSF11B, LIAS, FCGR3A, PTPRM, SMPD1, IFI30, GTF2H4, COMT, DRD2, HPN, ANK3, PBX1, PID1, IRAK2, RCOR1, APLP2, MET, CDC20, DNMT3B,
AGXT, SORBS1, OPTN, ACTN1, PDHA1, NID1, HNMT, DDB2, SHMT2, PIK3R3, FLCN, ETV5, IVD, MBL2, LIPG, BCL10, IDE, GINS1, GPNMB, DUSP5, KRT18, ARNT, KCNA4, NDUFB9, GYS1,
ARHGEF12, PHKA2, LYPLAL1, TTC23, APLNR, RAB24, RPL36, SLCO4C1, RIPOR2, HLA-DRA, NIN, IL33R, GDNF, PTK2B, GLDC, FZD2, SLCO1B3, BMPR2, MUCL1, ARL6IP5, RRAS2, SLC22A13, KCNJ8, KLK1, CLUL1,
CACFD1, IL17A, KIT, SHMT1, ATP1B3, PDLIM1, PALLD, PDPK1, VDAC2, TGFBR1, EPB41, PIK3C2G, SHB, BRCC3
